# PLATELET DENSE TUBULAR NETWORK MEMBRANE

Organism: Homo sapiens
Source: Enrichr library COMPARTMENTS Curated 2025
Set type: proteins located in a subcellular compartment
Resource: https://compartments.jensenlab.org/Search

Genes (9):
ATP2A1, ATP2A2, ATP2A3, DMTN, EHD1, IRAG1, ITPR1, ITPR2, ITPR3
